mitotic DNA replication
Rattus norvegicus, Gene Ontology annotations

Any nuclear DNA replication that is involved in a mitotic cell cycle.

Identifier: GO:1902969
Synonyms: DNA replication involved in S phase involved in mitotic cell cycle; DNA replication involved in S-phase involved in mitotic cell cycle; mitotic cell cycle DNA replication; mitotic nuclear cell cycle DNA replication
Parent terms: is a nuclear DNA replication; is a mitotic cell cycle process
Child terms with annotated genes: mitotic DNA replication initiation (5); mitotic pre-replicative complex assembly (1); Okazaki fragment processing involved in mitotic DNA replication (1); DNA synthesis involved in mitotic DNA replication (2); mitotic DNA replication maintenance of fidelity (2); mitotic DNA-templated DNA replication (1)
Aspect: biological process
Evidence codes: IEA electronic annotation; ISO sequence orthology; ISS sequence or structural similarity

Genes annotated directly (1):
- Pcna (proliferating cell nuclear antigen): involved in, ISS; IEA; ISO

Further genes annotated to more specific terms (11):
Brca2, Mcm3, Tk1, Rad51, Cdk2, Mcm2, Pola1, Cdt1, Mcm4, Lig1, Recql5
